Organism: Rattus norvegicus
Source: Rat Genome Database disease ontology annotations
Evidence codes: ISO sequence orthology

Genes annotated directly (1):
- Samd12 (sterile alpha motif domain containing 12): ISO from CTD; ISO from OMIM; ISO from ClinVar PMID:25741868

Disease: familial adult myoclonic epilepsy 1
A familial adult myoclonic epilepsy that has material basis in a heterozygous 5-bp repeat expansion in the SAMD12 gene on chromosome 8q24.11-q24.12.
Identifier: DOID:0111690
Synonyms: BAFME1; benign adult familial myoclonic epilepsy 1; benign adult familial myoclonic epilepsy, type 1; FAME1; familial cortical myoclonic tremor and epilepsy 1; familial cortical myoclonic tremor with epilepsy
Parent terms: is a autosomal dominant disease; is a familial adult myoclonic epilepsy
